# TSHZ3 (teashirt zinc finger homeobox 3)

Organism: Homo sapiens
Source: ChEA3 tissue library, lung
Content: genes co-expressed with the factor in samples of this tissue

Co-expressed genes (300):
ZCCHC24, FBXL7, MMP2, PCOLCE, PAMR1, CHN1, DDR2, ADGRA2, CLMP, SEPTIN11, LRRC17, EMILIN1, GLT8D2, SH3PXD2A, RBFOX2, EFEMP2, FBN1, MAP1A, PARVA, P3H1, GPR161, GPSM1, FAM114A1, MAN2A1, SGCD,
PXDN, INSYN2B, ANXA6, SYNC, ECM1, WNT5A, ADAMTS7, ZFHX4, DRP2, COL16A1, MRC2, CD248, COL13A1, NES, LPAR1, COL1A2, MXRA8, FAP, MCC, NTF3, PCDHGB7, PDZRN3, PRDM8, SALL1, TBX5,
SNAI2, TUBB6, COL5A1, PCDHGC3, COL6A3, PCDHGA7, ZMAT3, DACT1, DBN1, LOXL1, TRAK2, TRAM2, LRCH2, ARSB, ANO4, LTBP1, LAMA4, VAT1L, KIRREL1, TMTC1, PLOD1, ARHGEF40, COL6A2, HTRA1, NID2,
TBX2, COL12A1, SH3RF3, PRSS12, DKK3, P3H3, FRMD6, CTTNBP2, NCS1, SEMA6D, TMEM35A, TNFRSF10D, ADAMTS2, TCF21, DENND2A, FKBP10, RASL11B, SYDE1, ANTXR2, ZBTB47, RTL8C, SLC2A10, COL6A1, NID1, MAGED4B,
TSPAN9, GPR176, LAYN, CNRIP1, PCDHGB4, SPARC, SCARF2, TMEM158, EVA1B, ALDH1L2, NPR2, CCN4, PCBP4, CCDC136, TMEM263, TPM2, FBLN5, ARSJ, OLFML3, GPX8, MRAS, HOXA5, COL3A1, PDGFRA, DSEL,
PRKG1, RUNX1T1, CDKN1A, EIF2AK4, ANGPTL2, NAV1, FSTL1, HOXB3, PDE5A, SEC31A, MYLK, PGA5, TCF12, CEND1, MMP14, HS6ST1, RPL21P112, PCDHGB3, TAC3, RALBP1, INSC, AK5, RP11-465N4.2, CSDC2, SGCB,
VWCE, TMEM14DP, HSPA12A, PRSS35, FST, RAB11FIP5, FBN2, PCDH18, ROR2, ZNF106, CLIC4, TWSG1, CLIP3, TCEAL7, EFS, CSPG4, SEC24D, SPRYD3, COL27A1, ATP8B2, MGAT5, EVC, RHBDF1, PPP2R5B, RP11-771F20.1,
ARHGAP10, SNPH, CHRNA1, PRICKLE2, HCFC2, TIMP2, PCDHGA9, RECK, MARVELD1, FGFR1, RNF112, BACE1, UNC5B, P4HA2, RCVRN, SLC39A13, SLC38A5, MAP4K4, LDB1, LAMB1, CPED1, MFGE8, RGMB, SERPINH1, SMPD1,
MAGED1, MAP4, SACS, ARHGEF25, PCDHGB5, CAV3, HAPLN4, TCAF1, RP11-434D12.1, FRMPD4, HMGB1P45, FGF9, ZHX3, TBX3, HSPA8P18, FOXF2, WNT16, CLIP2, PGM3, PALM2AKAP2, GALNT5, PLOD3, DLG4, FZD1, COL1A1,
BCL2L13, CALD1, GAS6, PSG5, RFTN2, ZFTA, ZNF497, FOXL1, CSRP2, HOXB4, SPON2, PLPPR4, C14orf132, CTIF, NEUROG2, LOX, AC008522.1, PDGFRB, TPM4, FERMT2, FKBP7, SMARCE1P1, AMPH, COPZ2, CERCAM,
PTK7, MICAL1, RP11-305B6.1, PRRX1, WLS, CNN3, CEP170, PIP5K1C, MOXD1, KIF13A, CNTN3, PCDHGA4, B3GNT9, ARMCX2, B3GALT2, MYL9, NEO1, SNCAIP, PRR16, CLEC11A, LENG9, APPBP2, ANTXR1, FAM171A1, EHD2,
CORO2B, ITGA7, RAB23, CHRM2, THY1, PCDHGC5, PKD2, HOXB5, CNTNAP1, F2R, CCDC8, PPP2R1B, ZNF197, PTPRG, OSR1, SMTN, CKAP4, EEF1A1P4, SVEP1, KCNA4, CACNA2D1, AOC4P, DPYSL4, TLN2, EML1
